Organism: Saccharomyces cerevisiae S288C
Source: Saccharomyces Genome Database phenotype annotations

Genes whose perturbation gives this phenotype (3):
- DUF1 (Duf1p): null, large-scale survey PMID:10407277
- RCY1 (Rcy1p): null, large-scale survey PMID:10407277
- TOS2 (Tos2p): null, large-scale survey PMID:10407277

Phenotype: resistance to chemicals: decreased (GDP-beta-S)
Parent terms: is a resistance to chemicals: decreased
